# cellular catabolic process

Organism: Homo sapiens
Source: Harmonizome dataset GO Biological Process Annotations 2025
Set type: biological process
Association: gene-biological process associations from curated gene annotations
Measurement: association by literature curation

The chemical reactions and pathways resulting in the breakdown of substances, carried out by individual cells. (Gene Ontology, GO_0044248)

Genes (28):
MVB12A, CPA4, BECN1, NPEPPS, LVRN, KIF16B, NEDD4, ACE, TGFB1, SH3GLB1, CPQ, UVRAG, TRHDE, NEDD4L, ACD, ADAMTS13, ERAP2, ANPEP, LTA4H, ENPEP, LGMN, SNX25, LNPEP, IDE, NAALADL1,
ERAP1, PIK3R4, SMURF1

Link: http://amigo.geneontology.org/amigo/term/GO:0044248
